Gene set: photoreceptor disc membrane
Species: Homo sapiens
Database: Harmonizome dataset GO Cellular Component Annotations
Description: Ovally-shaped membranous stack located inside the photoreceptor outer segment, and containing densely packed molecules of the photoreceptor protein rhodopsin that traverse the lipid bilayer. Disc membranes are apparently derived from the plasma membrane in the region of the cilium that connects the photoreceptor outer segment to the inner segment. (Gene Ontology, GO_0097381)
Link: http://amigo.geneontology.org/amigo/term/GO:0097381
Set type: cellular component
Association: gene-cellular component associations from curated gene annotations
Measurement: association by literature curation

Genes (15):
SPTBN5 GRK1 GNGT1 GUCA1B GNAT1 GNB1 GUCY2F RHO PDE6B GUCA1C ABCA4 PDE6G GUCY2D GUCA1A PDE6A
